Organism: Xenopus laevis
Source: Gene Ontology annotations
Aspect: molecular function
Evidence codes: IEA electronic annotation

Genes annotated directly (1):
- slc5a9.L (solute carrier family 5 member 9 L homeolog): enables, IEA

Further genes annotated to more specific terms (12):
- fdft1.L (farnesyl-diphosphate farnesyltransferase 1 L homeolog)
- slc60a2.S (solute carrier family 60 member 2 S homeolog)
- slc2a4.L (solute carrier family 2 (facilitated glucose transporter), member 4 L homeolog)
- slc2a9.L (solute carrier family 2 member 9 L homeolog)
- fdft1.S (farnesyl-diphosphate farnesyltransferase 1 S homeolog)
- slc2a7.L (solute carrier family 2 member 7 L homeolog)
- slc2a9l.L (solute carrier family 2, facilitated glucose transporter member 9 like L homeolog)
- slc2a9l.S (solute carrier family 2, facilitated glucose transporter member 9 like S homeolog)
- slc2a11.L (solute carrier family 2 member 11 L homeolog)
- slc2a2.S (solute carrier family 2 member 2 S homeolog)
- slc2a2.L (solute carrier family 2 member 2 L homeolog)
- slc45a1.L (solute carrier family 45 member 1 L homeolog)

GO term: hexose transmembrane transporter activity
Enables the transfer of a hexose sugar, a monosaccharide with 6 carbon atoms, from one side of a membrane to the other.
Identifier: GO:0015149
Parent terms: is a monosaccharide transmembrane transporter activity
Child terms with annotated genes: fructose transmembrane transporter activity (1); hexose:proton symporter activity (1); D-glucose transmembrane transporter activity (11)
